resistance to chemicals: decreased (anacardic acid)
Saccharomyces cerevisiae S288C, Saccharomyces Genome Database phenotype annotations

Parent terms: is a resistance to chemicals: decreased

Genes whose perturbation gives this phenotype (1):
- RTT109 (H3 histone acetyltransferase RTT109): null, classical genetics, 8% survival rate in mutant cells after 5h treatment compared to 44% in wild type PMID:28012059
